Organism: Homo sapiens
Source: singleCellBase
Tissue: Spleen

Markers, PMID 29808007 (2):
- XCR1 (X-C motif chemokine receptor 1)
- CLEC9A (C-type lectin domain containing 9A)

Cell type: Clec9a dcs, Spleen
Papers: Monocyte-derived IL-1 and IL-6 are differentially required for cytokine-release syndrome and neurotoxicity due to CAR T cells
